establishment of protein localization to membrane
Arabidopsis thaliana, Gene Ontology annotations

The directed movement of a protein to a specific location in a membrane.

Identifier: GO:0090150
Synonyms: establishment of protein localisation in membrane; establishment of protein localization in membrane
Parent terms: is a establishment of protein localization; is a localization within membrane
Child terms with annotated genes: protein targeting to membrane (66); protein import into chloroplast thylakoid membrane (6); protein import into peroxisome membrane (4); protein insertion into membrane (29); establishment of protein localization to plasma membrane (9); establishment of protein localization to endoplasmic reticulum membrane (1)
Aspect: biological process
Evidence codes: IEA electronic annotation

Genes annotated directly (1):
- AT3G49155 (F-box/LRR protein): involved in, IEA

Further genes annotated to more specific terms (113):
- ALB3 (63 kDa inner membrane family protein)
- ALB4 (OxaA/YidC-like membrane insertion protein)
- AT1G01910 (P-loop containing nucleoside triphosphate hydrolases superfamily protein)
- AT1G15130 (Endosomal targeting BRO1-like domain-containing protein)
- AT1G15405 (ncRNA)
- AT1G48160 (signal recognition particle 19 kDa protein, putative / SRP19)
- AT1G48900 (Signal recognition particle, SRP54 subunit protein)
- AT1G65080 (Membrane insertion protein, OxaA/YidC with tetratricopeptide repeat domain-containing protein)
- AT1G67650 (SRP72 RNA-binding domain-containing protein)
- AT1G67680 (SRP72 RNA-binding domain-containing protein)
- AT1G69420 (DHHC-type zinc finger family protein)
- AT1G78720 (SecY protein transport family protein)
- AT2G19080 (metaxin-like protein)
- AT2G33640 (DHHC-type zinc finger family protein)
- AT2G34250 (SecY protein transport family protein)
- AT2G36680 (Modifier of rudimentary (Mod(r)) protein)
- AT2G40990 (DHHC-type zinc finger family protein)
- AT2G43640 (Signal recognition particle, SRP9/SRP14 subunit)
- AT2G46455 (OxaA/YidC-like membrane insertion protein)
- AT3G04830 (Protein prenylyltransferase superfamily protein)
- AT3G04970 (DHHC-type zinc finger family protein)
- AT3G09320 (DHHC-type zinc finger family protein)
- AT3G10350 (P-loop containing nucleoside triphosphate hydrolases superfamily protein)
- AT3G11070 (Outer membrane OMP85 family protein)
- AT3G12390 (Nascent polypeptide-associated complex (NAC), alpha subunit family protein)
- AT3G14910 (Rab3 GTPase-activating protein non-catalytic subunit)
- AT3G18620 (DHHC-type zinc finger family protein)
- AT3G20920 (translocation protein-like protein)
- AT3G22180 (DHHC-type zinc finger family protein)
- AT3G26935 (DHHC-type zinc finger family protein)
- AT3G44370 (Membrane insertion protein, OxaA/YidC with tetratricopeptide repeat domain-containing protein)
- AT3G48570 (secE/sec61-gamma protein transport protein)
- AT3G48760 (DHHC-type zinc finger family protein)
- AT3G49100 (Signal recognition particle, SRP9/SRP14 subunit)
- AT3G51390 (DHHC-type zinc finger family protein)
- AT3G56920 (DHHC-type zinc finger family protein)
- AT3G56930 (DHHC-type zinc finger family protein)
- AT3G60540 (Preprotein translocase Sec, Sec61-beta subunit protein)
- AT3G60800 (DHHC-type zinc finger family protein)
- AT3G60860 (SEC7-like guanine nucleotide exchange family protein)
- AT4G00840 (DHHC-type zinc finger family protein)
- AT4G01730 (DHHC-type zinc finger family protein)
- AT4G10480 (Nascent polypeptide-associated complex (NAC), alpha subunit family protein)
- AT4G12590 (ER membrane protein complex subunit-like protein (Protein of unknown function DUF106, transmembrane))
- AT4G15080 (DHHC-type zinc finger family protein)
- AT4G16444 (tail-anchored protein insertion receptor WRB-like protein)
- AT4G22750 (DHHC-type zinc finger protein)
- AT4G24330 (hypothetical protein (DUF1682))
- AT4G24630 (DHHC-type zinc finger family protein)
- AT4G24920 (secE/sec61-gamma protein transport protein)
- AT4G30600 (signal recognition particle receptor alpha subunit family protein)
- AT5G03345 (membrane magnesium transporter-like protein)
- AT5G04270 (DHHC-type zinc finger family protein)
- AT5G05070 (DHHC-type zinc finger family protein)
- AT5G05520 (Outer membrane OMP85 family protein)
- AT5G07960 (asterix-like protein)
- AT5G11560 (catalytics)
- AT5G28220 (Protein prenylyltransferase superfamily protein)
- AT5G28750 (Bacterial sec-independent translocation protein mttA/Hcf106)
- AT5G41060 (DHHC-type zinc finger family protein)
- AT5G49500 (Signal recognition particle, SRP54 subunit protein)
- AT5G49945 (hypothetical protein (DUF1682))
- AT5G50020 (DHHC-type zinc finger family protein)
- AT5G50460 (secE/sec61-gamma protein transport protein)
- AT5G60460 (Preprotein translocase Sec, Sec61-beta subunit protein)
- AT5G60730 (Anion-transporting ATPase)
- AT5G61970 (signal recognition particle-related / SRP-like protein)
- AT5G63220 (golgi-to-ER traffic-like protein)
- AT5G66970 (P-loop containing nucleoside triphosphate hydrolases superfamily protein)
- ATERDJ2A (DnaJ / Sec63 Brl domains-containing protein)
- ATERDJ2B (DnaJ / Sec63 Brl domains-containing protein)
- ATHSRP54A (signal recognition particle 54 kDa subunit)
- BAG4 (BCL-2-associated athanogene 4)
- CAO (chloroplast signal recognition particle component (CAO))
- CPFTSY (signal recognition particle receptor protein, chloroplast (FTSY))
- CPSRP54 (chloroplast signal recognition particle 54 kDa subunit)
- emb2731 (Uncharacterized protein family (UPF0172))
- HCF106 (Bacterial sec-independent translocation protein mttA/Hcf106)
- NACA2 (nascent polypeptide-associated complex subunit alpha-like protein 2)
- NACA3 (nascent polypeptide-associated complex subunit alpha-like protein 3)
- NACA5 (nascent polypeptide-associated complex subunit alpha-like protein 5)
- NSF (AAA-type ATPase family protein)
- OXA1 (inner membrane OXA1-like protein)
- OXA1L (inner membrane protein OXA1-like protein)
- PAP2
- PEX19-1 (peroxin 19-1)
- PEX19-2 (peroxin 19-2)
- PEX3 (peroxin 3)
- PEX3-1 (peroxin 3-1)
- PSB29 (photosystem II reaction center PSB29 protein)
- REP (Rab escort protein)
- RGTB1 (RAB geranylgeranyl transferase beta subunit 1)
- RGTB2 (RAB geranylgeranyl transferase beta subunit 2)
- SCY1 (SECY homolog 1)
- SCY2 (SecY protein transport family protein)
- SEC61 BETA (Preprotein translocase Sec, Sec61-beta subunit protein)
- SYP121 (syntaxin of plants 121)
- SYP122 (syntaxin of plants 122)
- SYP41 (syntaxin of plants 41)
- SYP42 (syntaxin of plants 42)
- SYP43 (syntaxin of plants 43)
- SYP71 (syntaxin of plants 71)
- SYTA (synaptotagmin A)
- TOM20-1 (translocase outer membrane 20-1)
- TOM20-2 (translocase outer membrane 20-2)
- TOM20-3 (translocase of outer membrane 20 kDa subunit 3)
- TOM20-4 (translocase of outer membrane 20-4)
- TPR8 (Tetratricopeptide repeat (TPR)-like superfamily protein)
- VPS35A (vacuolar protein sorting-associated 35A-like protein)
- VPS35B (VPS35 homolog B)
- VPS35C (VPS35 homolog C)
- VPS37-1 (Modifier of rudimentary (Mod(r)) protein)
- XYLT (beta-1,2-xylosyltransferase)
